HOXD4 (Homo sapiens): relations recorded in MSigDB transcription factor motif sets

HOXD4 has its expression controlled by FOXA1; FOXJ1; GCM1; HNF1A; HOXA4; HOXA5; LEF1; MAZ; MECOM; MEF2A; OR5I1; PDX1; PITX2; POU2F1; POU3F2; POU6F1; RFX1; RXRB; SP1; SREBF1; ZEB1.